Organism: Rattus norvegicus
Source: Alliance of Genome Resources disease annotations
Evidence codes: IEA electronic annotation

Associated genes (1):
- Dna2 (DNA replication helicase/nuclease 2): implicated via orthology, IEA based on DNA2 (Hsa)

Disease: autosomal dominant progressive external ophthalmoplegia with mitochondrial DNA deletions 6
A chronic progressive external ophthalmoplegia characterized by muscle weakness, mainly affecting the lower limbs, external ophthalmoplegia, exercise intolerance and mtDNA deletions that has material basis in heterozygous mutation in the DNA2 gene on chromosome 10q21.3.
Identifier: DOID:0111519
Synonyms: DNA2-related mitochondrial DNA deletion syndrome; mitochondrial DNA deletion syndrome with limb-girdle weakness; mitochondrial DNA deletion syndrome with progressive myopathy; mtDNA deletion syndrome with limb-girdle weakness; mtDNA deletion syndrome with progressive myopathy; PEOA6
Parent terms: is a autosomal dominant disease; is a chronic progressive external ophthalmoplegia
